GO term: very long-chain fatty acid catabolic process
Species: Aspergillus nidulans FGSC A4
Database: Gene Ontology annotations
Description: The chemical reactions and pathways resulting in the breakdown of a very long-chain fatty acid. A very long-chain fatty acid has an aliphatic tail containing more than 22 carbons.
Identifier: GO:0042760
Synonyms: very-long-chain fatty acid breakdown; very-long-chain fatty acid catabolic process; very-long-chain fatty acid catabolism; very-long-chain fatty acid degradation
Parent terms: is a very long-chain fatty acid metabolic process; is a fatty acid catabolic process
Aspect: biological process
Evidence codes: IBA biological aspect of ancestor; IEA electronic annotation; IMP mutant phenotype

Genes annotated directly (4):
- pxa1 (putative peroxisomal ABC transporter (PXA1)): involved in, IBA; IEA
- ANIA_01014 (ATP-binding cassette long-chain fatty acid transporter PXA2): involved in, IBA
- ANIA_08280 (medium-chain fatty acid-CoA ligase faaB): involved in, IEA
- mfp (bifunctional hydroxyacyl-CoA dehydrogenase/enoyl-CoA hydratase FOX2): acts upstream of or within, IMP PMID:15554960
